# mannitol 2-dehydrogenase (NADP+) activity

Organism: Candida tropicalis MYA-3404
Source: Gene Ontology annotations
Aspect: molecular function
Evidence codes: IEA electronic annotation

Catalysis of the reaction: D-mannitol + NADP+ = D-fructose + H+ + NADPH.

Genes annotated directly (1):
- SOU1 (Sou1p): enables, IEA

Identifier: GO:0050085
Parent terms: is a oxidoreductase activity, acting on the CH-OH group of donors, NAD or NADP as acceptor
